microRNA set: regulation of branching morphogenesis of a nerve (GO:2000172)
Species: Homo sapiens
Database: miEAA, GO Annotations indirect mature

microRNAs (35):
- hsa-miR-101-3p
- hsa-miR-1272
- hsa-miR-132-3p
- hsa-miR-148b-3p
- hsa-miR-15a-5p
- hsa-miR-15b-5p
- hsa-miR-16-5p
- hsa-miR-183-5p
- hsa-miR-195-5p
- hsa-miR-205-5p
- hsa-miR-21-5p
- hsa-miR-30c-5p
- hsa-miR-3148
- hsa-miR-320a-3p
- hsa-miR-335-5p
- hsa-miR-338-5p
- hsa-miR-33a-5p
- hsa-miR-34a-5p
- hsa-miR-376c-3p
- hsa-miR-424-5p
- hsa-miR-4330
- hsa-miR-4426
- hsa-miR-4496
- hsa-miR-4524a-5p
- hsa-miR-4524b-5p
- hsa-miR-4643
- hsa-miR-4647
- hsa-miR-4662b
- hsa-miR-497-5p
- hsa-miR-503-5p
- hsa-miR-582-3p
- hsa-miR-582-5p
- hsa-miR-605-5p
- hsa-miR-646
- hsa-miR-6838-5p
